Organism: Schizosaccharomyces pombe
Source: PomBase single-locus phenotype annotations

Genes whose perturbation gives this phenotype (1):
- sep1 (DNA-binding forkhead transcription factor Sep1): sep1-1 (unknown, Not assayed or wild type, Enzyme assay data) PMID:8505375

Phenotype: normal glucan endo-1,3-beta-glucanase activity
A molecular function phenotype in which the observed rate of glucan endo-1,3-beta-glucanase activity is normal (i.e. indistinguishable from wild type).
Identifier: FYPO:0006835
Synonyms: normal glucan endo-1,3-beta-glucanase activity, C-3 substituted reducing group
Parent terms: is a normal catalytic activity
